# ZNF780B

Organism: Homo sapiens
Source: miEAA, NPInter mature

microRNAs (4):
- hsa-miR-138-2-3p
- hsa-miR-335-3p
- hsa-miR-4254
- hsa-miR-4275
